Cell type: Mesenchymal cell, Colorectum, Colorectal cancer
Species: Homo sapiens
Database: CellMarker 2.0
Cell Ontology: CL:0008019
Papers: Colorectal Cancer Stem Cell States Uncovered by Simultaneous Single-Cell Analysis of Transcriptome and Telomeres. Advanced science (Weinheim, Baden-Wurttemberg, Germany) 2021 (PMID 33898197)
Tissue: Colorectum
Condition: Colorectal cancer

Marker genes (2):
- CHD7 (chromodomain helicase DNA binding protein 7): experiment (PMID 33898197)
- TSC2 (TSC complex subunit 2): experiment (PMID 33898197)
